Organism: Homo sapiens
Source: KEA3, mentha library
Content: binding partners from mentha

Interacting proteins (438):
AAMP, ABCF2, ACBD3, ACP1, ACTL6A, ACTR3, ADSS2, AFDN, AGAP1, AKR1A1, ALDH1B1, ALOX15, AMOT, ANGEL1, ANKRA2, ANKRD34A, AP2M1, AP3B1, AP3D1, ARCN1, ARHGDIA, ARHGEF2, ARHGEF26, ASCC1, ASCC3,
ATG4B, ATP5F1C, ATP6V1G1, BAIAP2, BCCIP, BRAF, BRAP, BYSL, BZW1, C1QBP, CALR, CAMSAP2, CANX, CAPN2, CAPZA2, CBX3, CBY1, CCDC47, CCDC86, CDC25B, CDC25C, CDCA4, CDH2, CDK16, CDK4,
CDKN2A, CEP55, CGN, CHD4, CHEK1, CKS2, CMPK1, CNIH4, CNOT1, CNPY2, COPE, COPS8, COPZ1, CORO1B, COX6B1, CPSF7, CREBBP, CRTAP, CRTC2, CRTC3, CSDE1, CSNK1A1, CSNK2A1, CSNK2A2, CTNND1,
CWC25, CYRIB, DACT3, DBN1, DCAF1, DCLK1, DCTN3, DDX39A, DENND1A, DENND4A, DENND4C, DEPDC1B, DNAJA1, DNAJB1, DNAJC9, DNTTIP1, DSG2, E4F1, EBP, ECHS1, EDC3, EDC4, EIF1AD, EIF3F, EIF3H,
EIF3J, EIF4E2, EMC1, ENY2, EPB41L2, EPB41L3, ESD, ESYT1, ETF1, EWSR1, FABP5, FAM110A, FAM110B, FAM168B, FAM53C, FAR1, FASN, FBL, FBLL1, FDPS, FDX1, FGD6, FLNB, GAB2, GADD45GIP1,
GAR1, GATA4, GET4, GID8, GIGYF1, GIGYF2, GINS4, GLRX3, GMPS, GNAI3, GNB1, GNL2, GNL3L, GPATCH4, GPC4, GPS1, GTF2F1, GTF3C5, HADHA, HARS1, HDAC2, HDAC4, HDAC5, HDAC7, HDLBP,
HEBP1, HK2, HMGCS1, HPRT1, HSP90AA1, HSP90AB1, HSP90AB2P, HSPB1, HYPK, IDH1, IDH3G, IDI1, INA, INPP5E, IPO5, ITPK1, KAT5, KCTD3, KIF13B, KIF1B, KIF1C, KIF26B, KLHL12, KMT5B, KNSTRN,
KPNA2, KPNA6, KRAS, KRI1, LACRT, LAMTOR4, LARP1, LARP4, LIMA1, LMAN2, LPIN3, LRFN1, LSP1, LTA4H, LTV1, MAGED1, MAGI1, MAP2K1, MAP2K2, MAP3K21, MAP7D1, MAPK1, MAPKAP1, MARK3, MAST3,
MAT2A, MAX, MAZ, MCM2, MCM3, MCM4, MCM5, MCM6, MCM7, MCMBP, MDK, MED14, MED15, MED22, MED24, MED4, MED8, MELK, METAP2, MICALL1, MIDEAS, MMS19, MOGS, MORF4L1, MPI,
MPP2, MRFAP1, MRI1, MRM3, MRPL16, MRPL23, MRPL38, MRPL39, MRPL44, MRPL48, MRPL58, MRPS14, MRPS9, MSH2, MTA2, MTERF3, MTFR1L, MTMR3, MTMR4, MTPN, MX1, MYO1C, NAA10, NAA15, NADK,
NAP1L1, NAPA, NAV1, NCAPD2, NCKAP5L, NDUFA2, NDUFA8, NDUFA9, NDUFB4, NEFL, NF1, NF2, NHLRC2, NID1, NOTCH3, NSDHL, NUP133, NUP155, NUP43, NXF1, OBSL1, OSBPL6, OTUD5, PANK2, PAPSS1,
PCM1, PCMTD2, PDCD10, PDCD6, PDLIM1, PEPD, PFKM, PGD, PGLS, PHLDB2, PHLPP1, PIGR, PIH1D1, PIN1, PIP5K1A, PJA2, PLEKHA5, PLEKHA7, PMPCA, PNO1, PNP, POP7, PPM1H, PPP1R7, PPP2CB,
PPP2R2A, PPP2R5A, PPP2R5B, PPP2R5E, PPP4C, PRDX3, PRKAR1A, PRMT1, PRMT2, PRPF4, PSMA4, PSMC3, PSMD10, PSMD13, PSMD8, PSME3, PSME3IP1, PTGES3, PTPN11, PTPN13, PTPN14, PTRH2, RAB11FIP2, RAB14, RAB21,
RAB35, RACK1, RAE1, RAF1, RALGPS2, RANGAP1, RASAL2, RBBP7, RBM12, RBM5, RBM7, RCC1, REEP3, RIPK4, RNF2, RNH1, RPA2, RPAP3, RPL10, RPL22L1, RPTOR, RRAS2, RRP1, RRP12, RTKN,
SAE1, SAMHD1, SCD, SCGB2A1, SCYL1, SDF4, SEC23A, SEC24A, SERF2, SETDB1, SF3B2, SH3BP4, SH3PXD2A, SH3RF3, SIPA1L1, SKAP1, SLX9, SMARCB1, SMU1, SNAP23, SNAP29, SNRNP40, SNRPD1, SOAT2, SPECC1L,
SPTBN1, SPTBN2, SRGAP2, SRSF12, SSR4, STARD13, STAU2, SYDE1, SYNE1, TANC2, TBC1D1, TBC1D25, TCAF1, TECR, TERF1, TESK2, TFIP11, TFRC, THOC3, TIAM1, TIMM13, TIMM50, TJP1, TMED5, TMEM33,
TNRC6A, TOMM22, TOMM70, TP53, TPT1, TRIP11, TRMT10C, TRMT112, TUBA1C, TUBB8, TXLNA, TXNDC5, TYMS, UBE2O, UBL5, UCK2, USP21, USP39, UTP14A, UTP20, VDAC3, VIM, VRK2, VTA1, WDR48,
WDR6, XRCC1, YEATS4, YES1, YPEL5, YWHAB, YWHAE, YWHAH, ZBTB21, ZC3H8, ZC3HAV1L, ZCCHC8, ZNF638

Kinase: KSR1 (kinase suppressor of ras 1)
